Maternally Inherited Leigh Syndrome
Homo sapiens, Enrichr library DisGeNET

Set type: genes associated with a disease
Resource: https://www.disgenet.org

Genes (13):
- MT-TW (mitochondrially encoded tRNA tryptophan)
- MT-TK (mitochondrially encoded tRNA lysine)
- MT-ND1 (mitochondrially encoded NADH dehydrogenase 1)
- DNAH8 (dynein axonemal heavy chain 8)
- MT-ND2 (mitochondrially encoded NADH dehydrogenase 2)
- MT-ND5 (mitochondrially encoded NADH dehydrogenase 5)
- MT-ATP6 (mitochondrially encoded ATP synthase 6)
- MT-ND3 (mitochondrially encoded NADH dehydrogenase 3)
- NPTX2 (neuronal pentraxin 2)
- MT-TL1 (mitochondrially encoded tRNA leucine 1 (UUA/G))
- MT-ND4 (mitochondrially encoded NADH dehydrogenase 4)
- MT-ND6 (mitochondrially encoded NADH dehydrogenase 6)
- MT-TV (mitochondrially encoded tRNA valine)
